GO0031663 lipopolysaccharide mediated signaling pathway
Homo sapiens, miEAA, miRWalk GO mature

microRNAs (61):
- hsa-let-7b-5p
- hsa-let-7i
- hsa-let-7i-5p
- hsa-miR-1-3p
- hsa-miR-105-5p
- hsa-miR-106b-5p
- hsa-miR-1226-3p
- hsa-miR-124-3p
- hsa-miR-125a-5p
- hsa-miR-125b-5p
- hsa-miR-132-3p
- hsa-miR-136-5p
- hsa-miR-139-3p
- hsa-miR-141-3p
- hsa-miR-145-5p
- hsa-miR-146a-5p
- hsa-miR-146b-5p
- hsa-miR-155-5p
- hsa-miR-17-5p
- hsa-miR-185-5p
- hsa-miR-186-5p
- hsa-miR-192-5p
- hsa-miR-193b-3p
- hsa-miR-19a-3p
- hsa-miR-19b-3p
- hsa-miR-200a-3p
- hsa-miR-203a-3p
- hsa-miR-204-5p
- hsa-miR-205-5p
- hsa-miR-21-5p
- hsa-miR-215-5p
- hsa-miR-22-3p
- hsa-miR-221-3p
- hsa-miR-222-3p
- hsa-miR-223-3p
- hsa-miR-24-3p
- hsa-miR-26a-5p
- hsa-miR-26b-5p
- hsa-miR-30a-5p
- hsa-miR-30c-5p
- hsa-miR-30e-3p
- hsa-miR-31-5p
- hsa-miR-320b
- hsa-miR-324-5p
- hsa-miR-328-3p
- hsa-miR-330-5p
- hsa-miR-335-5p
- hsa-miR-342-3p
- hsa-miR-346
- hsa-miR-34a-5p
- hsa-miR-375-3p
- hsa-miR-423-3p
- hsa-miR-483-5p
- hsa-miR-615-3p
- hsa-miR-633
- hsa-miR-744-5p
- hsa-miR-877-3p
- hsa-miR-92a-3p
- hsa-miR-93-3p
- hsa-miR-96-5p
- hsa-miR-98-5p
